autosomal recessive nonsyndromic deafness 103
Xenopus laevis, Alliance of Genome Resources disease annotations

An autosomal recessive nonsyndromic deafness that has material basis in mutation in the CLIC5 gene on chromosome 6p21.

Identifier: DOID:0110464
Synonyms: autosomal recessive deafness 103; AUTOSOMAL RECESSIVE NONSYNDROMIC HEARING LOSS 103; DEAFNESS, AUTOSOMAL RECESSIVE 103; DFNB103
Parent terms: is a autosomal recessive nonsyndromic deafness
Evidence codes: IEA electronic annotation

Associated genes (2):
- clic5.L (chloride intracellular channel 5 L homeolog): implicated via orthology, IEA based on CLIC5 (Hsa)
- clic5.S (chloride intracellular channel 5 S homeolog): implicated via orthology, IEA based on CLIC5 (Hsa)
